# Mo-molybdopterin cofactor biosynthetic process

Organism: Bos taurus
Source: Gene Ontology annotations
Aspect: biological process
Evidence codes: IBA biological aspect of ancestor; IEA electronic annotation; ISS sequence or structural similarity

The chemical reactions and pathways resulting in the formation of the Mo-molybdopterin cofactor, essential for the catalytic activity of some enzymes. The cofactor consists of a mononuclear molybdenum (Mo) ion coordinated by one or two molybdopterin ligands.

Genes annotated directly (6):
- A0ABI0NS77: involved in, IEA
- GPHN (gephyrin): involved in, IEA
- MOCOS (molybdenum cofactor sulfurase): involved in, IEA
- MOCS1 (molybdenum cofactor synthesis 1): involved in, IEA; ISS; IBA
- MOCS2 (molybdenum cofactor synthesis 2): involved in, IEA; ISS
- MOCS3 (molybdenum cofactor synthesis 3): involved in, IEA; ISS

Identifier: GO:0006777
Synonyms: Mo-molybdopterin cofactor anabolism; Mo-molybdopterin cofactor biosynthesis; Mo-molybdopterin cofactor formation; Mo-molybdopterin cofactor synthesis; Moco biosynthesis; Moco biosynthetic process
Parent terms: is a Mo-molybdopterin cofactor metabolic process; is a molybdopterin cofactor biosynthetic process
